GO term: enoyl-CoA hydratase activity
Species: Xenopus laevis
Database: Gene Ontology annotations
Description: Catalysis of the reaction: a 3-hydroxy-fatty acyl-CoA = a enoyl-CoA + H2O. This reaction usually occurs in the reverse direction, leading to the reduction of the double bound of enoyl-CoA in position 2 or 3. Specific reactions catalyzed include: a 4-saturated-(3S)-3-hydroxyacyl-CoA = a (3E)-enoyl-CoA + H2O and a (3S)-3-hydroxyacyl-CoA = a (2E)-enoyl-CoA + H2O.
Identifier: GO:0004300
Synonyms: 3-hydroxy-fatty acyl-CoA dehydratase; 3-hydroxyacyl-CoA dehydratase; short-chain enoyl-CoA hydratase activity
Parent terms: is a hydro-lyase activity
Child terms with annotated genes: 3-hydroxyacyl-CoA dehydratase activity (7)
Aspect: molecular function
Evidence codes: IEA electronic annotation

Genes annotated directly: enables, IEA (5):
hadha.L, auh.S, echs1.L, ehhadh.S, hadha.S

Further genes annotated to more specific terms (7):
hsd17b4.L, hacd1.L, hacd2.S, hacd4.L, hacd3.L, hacd1.S, hacd3.S
